megalencephalic leukoencephalopathy with subcortical cysts 2B
Rattus norvegicus, Rat Genome Database disease ontology annotations

A megalencephalic leukoencephalopathy with subcortical cysts characterized by infantile-onset macrocephaly and mildly delayed motor development associated with white matter abnormalities that improve with age, and sometimes mental retardation that has material basis in heterozygous mutation in the HEPACAM gene on chromosome 11q24.

Identifier: DOID:0080317
Synonyms: MLC2B; remitting megalencephalic leukoencephalopathy with subcortical cysts 2B, with or without impaired intellectual development; remitting megalencephalic leukoencephalopathy with subcortical cysts 2B, with or without intellectual disability; remitting megalencephalic leukoencephalopathy with subcortical cysts 2B, with or without mental retardation
Parent terms: is a autosomal dominant disease; is a megalencephalic leukoencephalopathy with subcortical cysts; is a intellectual disability
Evidence codes: ISO sequence orthology

Genes annotated directly (1):
- Hepacam (hepatic and glial cell adhesion molecule): ISO from OMIM; ISO from ClinVar PMID:21419380
